congenital disorder of glycosylation type IIm
Danio rerio, Alliance of Genome Resources disease annotations

A congenital disorder of glycosylation type II that is characterized by infantile onset seizures, hypsarrhythmia, hypotonia, and severe intellectual disability with lack of speech and that has material basis in X-linked dominant inheritance of hemizygous or heterozygous mutation in the SLC35A2 gene on chromosome Xp11.23.

Identifier: DOID:0070265
Synonyms: CDG2M; CDG IIm; CDGIIm; CDG syndrome type IIm; congenital disorder of glycosylation type 2M; DEE22
Parent terms: is a congenital disorder of glycosylation type II; is a early infantile epileptic encephalopathy; is a X-linked dominant disease; is a developmental and epileptic encephalopathy
Evidence codes: IEA electronic annotation

Associated genes (1):
- slc35a2 (solute carrier family 35 member 2): implicated via orthology, IEA based on SLC35A2 (Hsa)
